# yolk

Organism: Mus musculus
Source: Gene Ontology annotations
Aspect: cellular component
Evidence codes: ISO sequence orthology

The cytoplasmic part that serves as a nutrient reserve or energy source for the developing embryo.

Genes annotated directly (1):
- Insr (insulin receptor): located in, ISO

Identifier: GO:0060417
Parent terms: is a cellular anatomical structure; part of cytoplasm
